RP3-486L4.4
Homo sapiens, miEAA, NPInter mature

microRNAs (10):
- hsa-miR-377-3p
- hsa-miR-412-3p
- hsa-miR-495-3p
- hsa-miR-520b-3p
- hsa-miR-520c-3p
- hsa-miR-520d-5p
- hsa-miR-520e-3p
- hsa-miR-526b-3p
- hsa-miR-613
- hsa-miR-93-3p
